Organism: Drosophila melanogaster
Source: Gene Ontology annotations
Aspect: biological process
Evidence codes: IBA biological aspect of ancestor; IDA direct assay; IGI genetic interaction; IMP mutant phenotype; TAS traceable author statement

Genes annotated directly (30):
- Adf1 (Adh transcription factor 1): involved in, IMP PMID:10939338
- aPKC (atypical protein kinase C): involved in, IMP PMID:15157419
- baz (bazooka): involved in, IMP PMID:15157419
- beat-IIa (beaten path IIa): involved in, IGI with beat-IIb PMID:38381608
- beat-IIb (beaten path IIb): involved in, IMP PMID:38381608
- beat-IV (beaten path IV): involved in, IMP PMID:38381608
- caps (capricious): involved in, IMP PMID:24386266
- comm (commissureless): involved in, TAS PMID:11697879; IMP PMID:17074801
- drl (derailed): involved in, TAS PMID:20004982
- Gad1 (Glutamic acid decarboxylase 1): involved in, IMP PMID:11753421
- Got2 (Glutamate oxaloacetate transaminase 2): involved in, IMP PMID:11753421
- Gs2 (Glutamine synthetase 2): involved in, IMP PMID:11753421
- lbm (late bloomer): involved in, IMP PMID:8596956
- LIMK1 (LIM domain kinase 1): involved in, IMP PMID:16529736
- Liprin-alpha (Liprin-alpha): involved in, IMP PMID:11931739; IGI with side-IV PMID:38381608
- mtg (mind the gap): involved in, IDA PMID:17901219
- nej (nejire): involved in, IMP PMID:10774723
- Nos (Nitric oxide synthase): involved in, TAS PMID:10556972
- Nrx-1 (Neurexin 1): involved in, IDA PMID:17498701
- par-6 (par-6): involved in, IMP PMID:15157419
- PlexA (Plexin A): involved in, IBA
- PlexB (Plexin B): involved in, IBA
- pros (prospero): involved in, IMP PMID:11017174
- RhoGAP100F (Rho GTPase activating protein at 100F): involved in, IDA (occurs in neuromuscular junction) PMID:20176924; IMP (occurs in neuromuscular junction) PMID:20176924
- Sema1a (Semaphorin 1a): involved in, IMP PMID:12436113
- side-IV (sidestep IV): involved in, IMP PMID:38381608
- side-VII (sidestep VII): involved in, IMP PMID:38381608
- syd (sunday driver): involved in, IGI with side-IV PMID:38381608
- TBPH (TAR DNA-binding protein-43 homolog): involved in, IMP PMID:25088713
- Tl (Toll): involved in, IMP PMID:10699982

Further genes annotated to more specific terms (48):
atl, Jra, CG42795, Mical, par-1, Ten-m, S6k, CG8916, Exo70, Nlg2, sgg, Nlg3, Nlg4, Imp, Fife, Efhc1.1, brp, spin, Ten-a, Liprin-beta, Nlg1, Lar, stai, sesB, caz,
Syn, Pdk1, kay, Efhc1.2, ben, BOD1, Nrx-IV, Prosap, jeb, Atg1, Rim, Grd, Lrp4, Srpk79D, Atpalpha, Arl8, wit, wg, repo, dlg1, Fsn, cpx, Elp3

GO term: synapse assembly
The aggregation, arrangement and bonding together of a set of components to form a synapse. This process ends when the synapse is mature (functional).
Identifier: GO:0007416
Synonyms: synapse biogenesis; synaptogenesis
Parent terms: is a cell junction assembly; is a synapse organization; part of nervous system development
Child terms with annotated genes: synaptic assembly at neuromuscular junction (39); synapse assembly involved in innervation (2); presynapse assembly (12); postsynapse assembly (6); excitatory synapse assembly (2); inhibitory synapse assembly (2)
